Organism: Mus musculus
Source: Gene Ontology annotations
Aspect: cellular component
Evidence codes: IEA electronic annotation

Genes annotated directly (1):
- Gtf2f2 (general transcription factor IIF, polypeptide 2): part of, IEA

Further genes annotated to more specific terms (70):
Atxn7, Atxn7l3, Ccnh, Cdc73, Cdk7, Ctr9, Eny2, Ercc2, Ercc3, Gtf2a1, Gtf2a1l, Gtf2a2, Gtf2b, Gtf2e1, Gtf2e2, Gtf2f1, Gtf2h1, Gtf2h2, Gtf2h3, Gtf2h4, Gtf2h5, Kat2a, Leo1, Mnat1, Myzap,
Paf1, Pex2, Polr2a, Polr2b, Polr2c, Polr2d, Polr2e, Polr2f, Polr2g, Polr2h, Polr2i, Polr2j, Polr2k, Polr2l, Polr2m, Psmc5, Rtf1, Skic8, Supt3, Tada3, Taf1, Taf10, Taf11, Taf12, Taf13,
Taf2, Taf3, Taf4, Taf4b, Taf5, Taf5l, Taf6, Taf6l, Taf7, Taf7l, Taf7l2, Taf8, Taf9, Taf9b, Tbp, Tbpl1, Tcea1, Trrap, Tuft1, Usp22

GO term: RNA polymerase II, holoenzyme
A nuclear DNA-directed RNA polymerase complex containing an RNA polymerase II core enzyme as well as additional proteins and transcription factor complexes, that are capable of promoter recognition and transcription initiation from an RNA polymerase II promoter in vivo. These additional components may include general transcription factor complexes TFIIA, TFIID, TFIIE, TFIIF, or TFIIH, as well as Mediator, SWI/SNF, GCN5, or SRBs and confer the ability to recognize promoters.
Identifier: GO:0016591
Synonyms: DNA-directed RNA polymerase II, holoenzyme
Parent terms: is a nuclear DNA-directed RNA polymerase complex
Child terms with annotated genes: RNA polymerase II, core complex (15); transcription factor TFIID complex (33); transcription factor TFIIA complex (5); transcription factor TFIIE complex (2); transcription factor TFIIF complex (2); transcription factor TFIIH holo complex (12); Cdc73/Paf1 complex (7); transcription factor TFTC complex (18)
